COQ10A (Homo sapiens): relations recorded in MSigDB transcription factor motif sets

COQ10A has its expression controlled by ATF1; ATF6; E4F1; MYOD1; TCF3.